# plasma membrane of cell tip

Organism: Aspergillus nidulans FGSC A4
Source: Gene Ontology annotations
Aspect: cellular component
Evidence codes: IDA direct assay; IEA electronic annotation; IMP mutant phenotype

The portion of the plasma membrane surrounding the cell tip.

Genes annotated directly (2):
- ANIA_03408 (peptide MFS transporter): is active in, IEA
- teaR (protein teaR): located in, IDA PMID:18003978; IMP PMID:18003978

Further genes annotated to more specific terms (1):
- ANIA_06685 (putative cellular morphogenesis protein (Rax2))

Identifier: GO:0031520
Synonyms: 'plasma membrane, cell tip'
Parent terms: is a plasma membrane region; part of cell tip
Child terms with annotated genes: plasma membrane of growing cell tip (1)
